C8orf33
Homo sapiens, miEAA, miRTarBase mature

microRNAs (56):
- hsa-miR-124-3p
- hsa-miR-384
- hsa-miR-1827
- hsa-miR-126-5p
- hsa-miR-500a-3p
- hsa-miR-4445-5p
- hsa-miR-219a-5p
- hsa-miR-7110-3p
- hsa-miR-3925-5p
- hsa-miR-3674
- hsa-miR-3679-5p
- hsa-miR-6832-5p
- hsa-miR-6769b-3p
- hsa-miR-1253
- hsa-miR-132-3p
- hsa-miR-154-5p
- hsa-miR-6873-3p
- hsa-miR-6800-3p
- hsa-miR-4782-3p
- hsa-miR-3183
- hsa-miR-369-3p
- hsa-miR-2115-3p
- hsa-miR-6804-3p
- hsa-miR-5571-3p
- hsa-miR-5692c
- hsa-miR-501-3p
- hsa-miR-1236-3p
- hsa-miR-5197-3p
- hsa-miR-7975
- hsa-miR-222-3p
- hsa-miR-6817-3p
- hsa-miR-3685
- hsa-miR-502-3p
- hsa-miR-744-5p
- hsa-miR-4795-3p
- hsa-miR-374a-5p
- hsa-miR-6511a-5p
- hsa-miR-3605-5p
- hsa-miR-324-5p
- hsa-miR-1185-5p
- hsa-miR-508-3p
- hsa-miR-4524a-3p
- hsa-miR-374b-5p
- hsa-miR-1910-3p
- hsa-miR-5692b
- hsa-miR-26b-5p
- hsa-miR-3159
- hsa-miR-5586-3p
- hsa-miR-4766-5p
- hsa-miR-24-3p
- hsa-miR-4311
- hsa-miR-4732-5p
- hsa-miR-23b-3p
- hsa-miR-6515-3p
- hsa-miR-4723-3p
- hsa-miR-6766-3p
